GO term: pseudouridine kinase activity
Species: Arabidopsis thaliana
Database: Gene Ontology annotations
Description: Catalysis of the reaction: ATP + pseudouridine = ADP + 2 H+ + pseudouridine 5'-phosphate.
Identifier: GO:0050225
Parent terms: is a kinase activity; is a phosphotransferase activity, alcohol group as acceptor
Aspect: molecular function
Evidence codes: EXP inferred from experiment; IBA biological aspect of ancestor; IDA direct assay; IEA electronic annotation

Genes annotated directly (1):
- AT1G49350 (pfkB-like carbohydrate kinase family protein): enables, EXP PMID:31907295; IDA PMID:33290549; IEA; IBA
